Curated Gene Ontology annotations of one organism
Evidence codes: IDA direct assay

defense response to Gram-negative bacterium (biological process, GO:0050829)
- C0HJU9 (Antimicrobial peptide LyeTx 1): involved in, IDA PMID:19946788

defense response to Gram-positive bacterium (biological process, GO:0050830)
- C0HJU9: involved in, IDA PMID:19946788

defense response to fungus (biological process, GO:0050832)
- C0HJU9: involved in, IDA PMID:19946788

extracellular region (cellular component, GO:0005576)
- C0HJU9: located in, IDA PMID:19946788

host cell plasma membrane (cellular component, GO:0020002)
- C0HJU9: located in, IDA PMID:39858352; located in, IDA PMID:19946788

Organism: Lycosa erythrognatha
